# Pyruvate carboxylase deficiency, benign type ORPHA:353320

Organism: Homo sapiens
Source: Enrichr library Orphanet Augmented 2021
Set type: genes associated with a disease
Resource: http://www.orphadata.org/

Genes (101):
AGAP3 AGRN ALDH4A1 AMOTL2 ARHGAP39 ARHGEF17 ARVCF AVPI1 B4GALT2 B4GAT1 BAIAP2 BCAR1 BOK CASKIN2 CD276 CDC42BPB CDC42EP1 CDC42EP4 CDR2L CEP170B CHPF CLUH CNOT12 DAB2IP DAG1
DAGLA DHCR24 DHCR7 DRC4 DVL1 EPB41L1 EPHX1 FASN FGFRL1 GCAT GIPC1 GNA11 GPC1 HDAC11 IL17RC IPO13 LAMB2 LDHD LONP1 LRFN4 LRP11 LRP5 LSS MACROD1 MAPK8IP1
MEGF8 METRN MICALL2 MMP15 MTSS2 NCS1 NECAB3 NFE2L1 NGEF NHERF2 NHSL3 NIBAN2 NR2F6 PACSIN3 PC PCYT2 PLXNA1 PLXNB1 POMGNT1 PPP1R16A PTPRF PTPRU PVR RBFOX2 REEP6
RHBDF1 RTKN RUSC2 SCD SCRIB SEMA3B SEZ6L2 SHB SIX5 SLC25A10 SLC27A4 SLC33A2 SNTA1 SNX33 SPR SPTBN2 SREBF1 SYT7 TBC1D16 TPRN UNC13B WFS1 ZDHHC9 ZNF205 ZNF629
ZNRF3
